# Glucocortocoid-insensitive primary hyperaldosteronism

Organism: Homo sapiens
Source: Human Phenotype Ontology gene annotations

A form of primary hyperaldosteronism in which the overproduction of aldosterone cannot be suppressed by the administration of dexamethasone or similar glucocorticoids.

Genes with this phenotype in their diseases (5):
- CLCN2 (chloride voltage-gated channel 2): Familial hyperaldosteronism type II (ORPHA:404, very frequent)
- KCNJ5 (potassium inwardly rectifying channel subfamily J member 5): Familial hyperaldosteronism type III (ORPHA:251274, very frequent)
- SCNN1A (sodium channel epithelial 1 subunit alpha): Generalized pseudohypoaldosteronism type 1 (ORPHA:171876, very frequent)
- SCNN1B (sodium channel epithelial 1 subunit beta): Generalized pseudohypoaldosteronism type 1 (ORPHA:171876, very frequent)
- SCNN1G (sodium channel epithelial 1 subunit gamma): Generalized pseudohypoaldosteronism type 1 (ORPHA:171876, very frequent)

Identifier: HP:0011740
Parent terms: is a Primary hyperaldosteronism
